PFOCR Pathway Figure Associations 2024
Organism: Homo sapiens
Source: Harmonizome
Sets of genes/proteins extracted from pathway figures in research publications using optical character recognition, updated for 2024

CIC, EGFR, TG (PMC3035094__F6; Cic regulatory elements mediate Torso and EGFR responses (Pathway Figure Optical Character Recognition, ))
APC, CDH1, CDK1, CIB2, NET1 (PMC2950025__F1; Models of mitotic exit in yeast (Pathway Figure Optical Character Recognition, ))
CA1, CA3, SIRT1 (PMC3163839__F3; Progression of amyloidogenesis in parahippocampal region and hippocampal formation of mediotemporal lobe (Pathway Figure Optical Character Recognition, ))
CD14, IRF6, IRF7, TBK1 (PMC2956608__F1; Inhibition of the type I interferon (IFN) pathway of Kaposi's sarcoma-associated herpesvirus (KSHV) (Pathway Figure Optical Character Recognition, ))
IRAK1, IRAK4, IRF3, MYD88, TBK1, TRAF6 (PMC2808458__F1; Toll-like receptor signaling in cell proliferation and survival (Pathway Figure Optical Character Recognition, ))
TRA, TRB, TRH (PMC3163779__F1; Thyroid hormone action is modulated by the deiodinases (Pathway Figure Optical Character Recognition, ))
ATR, MLH1, MSH2, MSH3, PMS2 (PMC3196888__F8; A model showing the overlapping functions of MMR and FA proteins in ICL and MMR (Pathway Figure Optical Character Recognition, ))
REL, TRAF2, TRAF3 (PMC2810660__F1; Autophagy and NFKB fight for fate (Pathway Figure Optical Character Recognition, ))
CD14, JUN, LTA, TLR2, TLR4, TLR5 (PMC2721377__F1; Molecular toll-like receptors (TLRs) of the human gastrointestinal (GI) tract which act as sensors and are the first responders in the major pathway by which the immune system detects infection or damaged tissue (Pathway Figure Optical Character Recognition, ))
BRCA1, POLM, SSB (PMC3057180__F1; Backup DNA repair pathway (Pathway Figure Optical Character Recognition, ))
APC, AXIN1, CTNNB1, GSK3B, LRP5, LRP6 (PMC2700405__F1; The canonical Wnt/Beta-catenin signaling pathway (Pathway Figure Optical Character Recognition, ))
AR, C2, FH, LDHA, SUCO, TRA (PMC2702500__F1; Metabolic reconstruction of Db (Pathway Figure Optical Character Recognition, ))
ATR, FANCL, POLE (PMC3024251__F6; Downregulation of miR-342 is associated with tamoxifen resistant breast tumors. (Pathway Figure Optical Character Recognition, ))
EGFR, ELK1, FOS, GRB2, MYC, NF1 (PMC2912210__F1; Targeting the mitogen-activated protein kinase pathway: physiological feedback and drug response (Pathway Figure Optical Character Recognition, ))
S100A8, S100A9, TLR4 (PMC2951628__F1; Inflammation Joins the "Niche" (Pathway Figure Optical Character Recognition, ))
C5, CXCR4, GSK3B, RAC1, TLR1, TLR2 (PMC3231999__F1; Immune evasion strategies of Porphyromonas gingivalis (Pathway Figure Optical Character Recognition, ))
IL1B, SMAD2, SMAD3, SMAD4, SMAD7 (PMC3174390__F1; TGFB/Smads and crosstalk pathways in renal fibrosis and inflammation (Pathway Figure Optical Character Recognition, ))
ATM, ATR, BAX, BID, CCNB1, CDK1 (PMC2948275__F1; Putative functions of caspase-2 (Pathway Figure Optical Character Recognition, ))
CBL, EGF, EGFR, GRB2 (PMC3224393__F1; Reaction scheme for EGFR signal transduction pathway in H1299 cells (Pathway Figure Optical Character Recognition, ))
LTBR, TRAF2, TRAF3 (PMC2857099__F6; Proposed model for NFKB repression by TRAF3 in LTBR activation (Pathway Figure Optical Character Recognition, ))
BID, FADD, XIAP (PMC2943859__F5; Death receptor signaling and its interdigitation with the mitochondrial pathway of apoptosis (Pathway Figure Optical Character Recognition, ))
CTNNB1, EDAR, EDARADD, TAB2, TRAF6 (PMC2890581__F7; Inflammatory Mediator TAK1 Regulates Hair Follicle Morphogenesis and Anagen Induction Shown by Using Keratinocyte-Specific TAK1-Deficient Mice (Pathway Figure Optical Character Recognition, ))
BID, BMF, FAS (PMC3084393__F10; Proposed diagram for Alpha-mangostin-induced apoptosis in COLO 205 cells (Pathway Figure Optical Character Recognition, ))
AHR, AHRR, AIP, ARNT, E2F2, FAN1 (PMC2953915__F7; Model of E2F2-mediated regulation of the Ahr pathway (Pathway Figure Optical Character Recognition, ))
AKT1, AKT2, CTNNB1, GRB2, WNT10B (PMC2794543__F8; Activation of Wnt/Beta-Catenin Signaling Increases Insulin Sensitivity through a Reciprocal Regulation of Wnt10b and SREBP-1c in Skeletal Muscle Cells (Pathway Figure Optical Character Recognition, ))
CD44, EGF, EGFR, HAS2, SMAD2, SMAD4 (PMC2832144__F11; Proposed model for the signal transduction pathways involved in TGFB1-mediated fibroblast-myofibroblast differentiation (Pathway Figure Optical Character Recognition, ))
PLCB2, TRPA1, TRPM5 (PMC3126106__F3; Chemosensory processing in the taste - reward pathway (Pathway Figure Optical Character Recognition, ))
CNTF, FOS, PTEN, SOCS3 (PMC3070659__F1; Representative axon regeneration-regulating pathways discovered in genetic model organisms (Pathway Figure Optical Character Recognition, ))
CCL5, CCR5, CXCL10, CXCL9, CXCR3, STAT1 (PMC3213224__F3; Possible mechanism of reciprocal enhancement between innate and adaptive immunity, through NF-kB and STAT-1/IRF-1 pathway (Pathway Figure Optical Character Recognition, ))
SMAD1, SMAD4, SMAD5, SMAD6 (PMC3111669__F2; BMP signaling and its blocking (Pathway Figure Optical Character Recognition, ))
